PMC7760785 F2
Homo sapiens, Enrichr library PFOCR Pathways 2023

Study: PMC7760785
Set type: genes read from a pathway figure of a published paper
Resource: https://pfocr.wikipathways.org/

Genes (17):
APC, ATG7, BCL2, BNIP3, DEPTOR, EGF, GSK3B, MTOR, PDK1, PLP2, PTEN, RHEB, TNF, TSC1, TSC2, ULK1, WNT3
